Disease: mandibulofacial dysostosis with alopecia
Species: Mus musculus
Database: Rat Genome Database disease ontology annotations
Description: A syndrome characterized by malar and mandibular hypoplasia, typically associated with abnormalities of the ears and eyelids, and with alopecia.
Identifier: DOID:0060365
Synonyms: MFDA
Parent terms: is a syndrome; is a Mandibulofacial Dysostosis; is a alopecia
Evidence codes: IAGP association of genotype and phenotype; ISO sequence orthology

Genes annotated directly (1):
- Ednra (endothelin receptor type A): IAGP from MouseDO; ISO from OMIM; ISO from ClinVar PMID:25741868
